# HINFP (histone H4 transcription factor)

Organism: Homo sapiens
Source: ChEA3 tissue library, prostate
Content: genes co-expressed with the factor in samples of this tissue

Co-expressed genes (300):
C5AR2, CACNA1A, NIBAN3, SLC35E3, RP11-307A17.2, AP4S1, KIR3DX1, ZNF8, RILPL1, CA5A, ZBTB8B, RPS6KA5, TRMT9B, ZNF793, CRYBB2P1, CHST12, ZNF506, GTF2IRD2, ZNF554, HELB, TAF8, SLC7A14, CCDC30, ACOT11, WTIP,
CACNG8, ZNF333, SAG, PCDHA4, GABPB2, FAM227A, OLA1P3, BCAS4, TRIM72, LRRC57, SLC27A5, RAD51D, KLRD1, RP5-1000K24.2, SPN, RILPL2, CYB5R5, C2CD3, TSLIG3C, TTC7B, RP11-10O17.1, LRMDA, KLHL6, MTO1, MCF2L2,
C4orf36, ZNF665, ZNF713, C15orf40, ZNF347, FAM221A, ZNF774, TRIM73, CATSPERG, CSF2RA, TCF23, SLC14A2, ZNF445, AL023806.1, HCAR1, FCAR, ZNF383, TCAF2, C12orf76, C4BPB, AP1M1, BCAS3, ANKS4B, ACSF3, TLCD2,
P2RX5-TAX1BP3, ORAI2, GALR1, TSPAN10, ZNF891, SLFN12L, OPA3, ZBTB25, MYO15A, ITK, ZNF26, CCDC122, DPY19L2P2, AGO3, ALG11, HERC2P8, CATSPER2, PEX26, PEAK1, METTL21A, KIF6, PPP5D1P, C5AR1, HERC2P5, MACROD2,
PLA2G4C, ZNF382, DRC8, TOGARAM2, ARL10, MAGI2, SLC24A4, CTCFL, KIAA2012, CCDC125, MTRFR, PDE6A, DAPK2, LTO1, ZNF670-ZNF695, RP11-455G16.1, LINC02210, ODF2L, NANOG, HYKK, ZC3H11D, GADL1, MED9, ZNF519, KCNK6,
KYNU, ATXN3, PIGL, ABCC9, SLC4A8, IKZF3, WHAMMP3, TIPE1, SCAND2P, RNF125, STK33, LRCH3, TEX9, ZC3H12D, HIF3A, C8orf34, ANKLE1, GSDMB, TMEM266, ZNF101, RP11-111M22.2, KCNJ5, IL12RB1, ZKSCAN3, CNKSR3,
FAM241A, CLN3, AC008072.1, GSG1, SFI1, EYS, NRDE2, C2orf81, INO80C, FGF13, SZT2, OPHN1, TMEM106A, ACBD7, ZBTB8A, TSSC2, RYR3, ABCA9, MYLK3, ZNF556, P2RX4, ZSCAN5A, SSTR2, KLF8, CTC-281F24.3,
ORC4, CYB5R4, MEFV, SMAD2, ZFP14, RPAP2, CFLAR, MYORG, ZNF850, SLC1A6, FAM228B, LAIR1, IRGQ, SLC60A2, ERVW-1, CDKL5, GPALPP1, ZNF527, WDPCP, TMEM45A, RP11-308D16.2, AC073065.3, TRAPPC2, ASPA, DMAC2L,
CDH8, CHST6, MIPOL1, SLC22A20P, SHC4, AL136097.1, ZNF785, ZNF70, ASB3, C2orf92, ZNF200, ANKS3, RP11-153M7.3, USHBP1, PDZD7, MORC4, ZNF562, NOPCHAP1, L3MBTL1, WDR31, KLHL33, TCTN1, EFHC1, AP3B2, COL28A1,
CEP112, PARP15, RP11-286N22.8, ABRAXAS1, PLEKHA5, LRRC74B, UBAP1L, CAPS2, CERS5, NLRC3, KIAA1328, TPH2, KCNE4, ZNF37BP, NPFFR1, ZNF660, PTGES3L, GOLGA8R, ATCAY, SMG1P7, PGBD4, ZNF611, ZNF667, ZNF283, EFCAB6,
ALG14, ECHDC2, CSPG4P12, SULT1B1, SLC9A4, HLA-DQA1, NTRK3, AKR1B15, NEDD4, ZNF234, RABGAP1L, TMEM236, SPEF2, AC156455.2, ATP6V0A2, APOL4, FOXL2NB, ZNF439, KPNA5, SCART1, INTU, ZNF814, STARD9, SPATA6L, RP11-551L14.4,
GLIPR1L2, ZDHHC15, HYPK, DCDC1, ZNF431, PCSK7, GNRHR2, SLC37A2, FBXL20, IGSF6, TPCN2, NOS1, STAG3L3, NBPF9, SSBP2, NPHP3, NECTIN4-AS1, CFAP97D1, NPIPB4, TMEM182, LINC02898, CLN5, ADAMTSL3, CTD-2554C21.2, SEPTIN7P2
